Organism: Mus musculus
Source: Alliance of Genome Resources disease annotations
Further genes annotated only to more specific terms: 1434
Evidence codes: IEA electronic annotation; TAS traceable author statement

Associated genes (26):
- Actb (actin, beta): implicated via orthology, IEA based on ACTB (Hsa)
- Cav1 (caveolin 1, caveolae protein): implicated via orthology, IEA based on CAV1 (Hsa)
- Ccl7 (C-C motif chemokine ligand 7): marker via orthology, IEA based on Ccl7 (Rno)
- Cxcl10 (C-X-C motif chemokine ligand 10): marker via orthology, IEA based on CXCL10 (Hsa)
- Cyld (CYLD lysine 63 deubiquitinase): implicated via orthology, IEA based on CYLD (Hsa)
- Ercc2 (excision repair cross-complementing rodent repair deficiency, complementation group 2): implicated via orthology, IEA based on ERCC2 (Hsa)
- Fermt1 (fermitin family member 1): implicated via orthology, IEA based on FERMT1 (Hsa)
- Fgfr2 (fibroblast growth factor receptor 2): implicated via orthology, IEA based on FGFR2 (Hsa)
- Fyn (Fyn proto-oncogene, Src family tyrosine kinase): implicated, TAS (Tg(Krt14-Fyn)AJsey) PMID:17046829
- Hccs (holocytochrome c synthetase): implicated via orthology, IEA based on HCCS (Hsa)
- Hr (Hr, lysine demethylase and nuclear receptor corepressor): implicated via orthology, IEA based on HR (Hsa)
- Igf1 (insulin-like growth factor 1): implicated via orthology, IEA based on IGF1 (Hsa)
- Il10 (interleukin 10): marker via orthology, IEA based on IL10 (Hsa) | implicated via orthology, IEA based on IL10 (Hsa)
- Krt13 (keratin 13): implicated via orthology, IEA based on KRT13 (Hsa)
- Krt4 (keratin 4): implicated via orthology, IEA based on KRT4 (Hsa)
- Loricrin (loricrin cornified envelope precursor protein): implicated via orthology, IEA based on LORICRIN (Hsa)
- Mmp2 (matrix metallopeptidase 2): marker via orthology, IEA based on MMP2 (Hsa)
- Mmp9 (matrix metallopeptidase 9): marker via orthology, IEA based on MMP9 (Hsa)
- Ngfr (nerve growth factor receptor (TNFR superfamily, member 16)): marker via orthology, IEA based on NGFR (Hsa)
- Pgm2l1 (phosphoglucomutase 2-like 1): implicated via orthology, IEA based on PGM2L1 (Hsa)
- Pkp1 (plakophilin 1): implicated via orthology, IEA based on PKP1 (Hsa)
- Pomp (proteasome maturation protein): implicated via orthology, IEA based on POMP (Hsa)
- Rasa1 (RAS p21 protein activator 1): implicated via orthology, IEA based on RASA1 (Hsa)
- Sod2 (superoxide dismutase 2, mitochondrial): implicated via orthology, IEA based on SOD2 (Hsa)
- Tnf (tumor necrosis factor): marker via orthology, IEA based on TNF (Hsa) | implicated via orthology, IEA based on TNF (Hsa)
- Trp53 (transformation related protein 53): implicated via orthology, IEA based on TP53 (Hsa)

Disease: skin disease
An integumentary system disease that is located in skin.
Identifier: DOID:37
Synonyms: dermatoses; dermatosis; genodermatosis; skin and subcutaneous tissue disease; skin diseases; skin disorder
Parent terms: is a sensory system disease; is a integumentary system disease; is a Skin and Connective Tissue Diseases
Child terms with annotated genes: cutaneous lupus erythematosus (11); exanthem (3); Birt-Hogg-Dube syndrome (2); tyrosinemia type II (1); multiple cutaneous and mucosal venous malformations (1); autoimmune disease of skin and connective tissue (162); epidermal nevus (5); C syndrome (1); Frank-Ter Haar syndrome (1); pigmentation disease (138); dermatomyositis (51); filariasis (2); allergic cutaneous vasculitis (1); granulomatosis with polyangiitis (9); sweat gland disease (24); keratosis (129); dermatitis (226); facial dermatosis (1); scalp dermatosis (7); lipomatosis (12); photosensitivity disease (22); breast disease (552); mastocytosis (4); nail disease (34); hair disease (154); eyelid disease (76); localized scleroderma (7); chronic ulcer of skin (13); rosacea (2); Infectious Skin Diseases (135); Acneiform Eruptions (10); Skin Abnormalities (291); Metabolic Skin Diseases (32); Eczematous Skin Diseases (139); Skin Neoplasms (133); Erythema (45); Genetic Skin Diseases (599); Papulosquamous Skin Diseases (125); sebaceous gland disease (15); vascular skin disease (142)
